Transcription factor: TET2 (tet methylcytosine dioxygenase 2)
Species: Homo sapiens
Database: ChEA3 tissue library, innate immunity
Content: genes co-expressed with the factor in samples of this tissue

Co-expressed genes (300):
NPAT AC018755.18 ZNF708 ZBTB49 UBA3 RP11-1021N1.1 ZNF43 MED31 CRLF3 RAB8A ZHX1-C8orf76 RNASEL CYB5R4 AC104532.2 SHLD3 BOLA2B TMA16 CWC15 VAMP3 C2orf69 RCE1 SIGLEC17P NTNG1 DUSP28 HEATR3
LIN54 ABHD13 ANKRD39 SIGLEC11 SDR39U1 UBXN8 NCBP2AS2 GTF2H1 THAP7 HCG4P5 QPCT XXBAC-BPG181M17.5 ATG4C STX16 IVNS1ABP CD302 C9orf85 RNF121 RPP14 CLYBL COG3 TSLIG2 COMMD2 TOR1A USP38
VPS33B FOXN2 SUGT1P3 ZNF35 ALDH4A1 BSG EMC7 UQCR10 IDNK PDCD2L SCIMP PLEKHA3 SMUG1 SETD9 FKBP7 CSTF1 NSUN4 HSPA14 PCBD1 LRRC37A5P PSMG2 CDK2AP2 MS4A4A TMED4 SMIM7
MAP10 INHCAP PIP4P2 SLC35B1 PPP2R1B HTR7P1 MTCO1P15 ERG28 TTI1 ERCC3 SLC39A9 LRRC47 EPM2A HMGN2P4 ALG1 ING2 CTDSPL2 WDFY1 DEPDC7 SNAPC5 ZFC3H1 PANK2 GDAP2 PNPLA3 MOK
FAM174C GOPC MED8 CCDC7 TMEM35B CHIC2 TATDN1 ABCC11 SRD5A3 RRAS AC000367.1 MARK2 ZNF100 TNNI2 STRA13 R3HCC1L TMSB4XP4 POLM NUDT8 PIK3R1 SLC35E4 UBE2L5 ISCU AC069368.3 SIGLEC7
ARV1 MMGT1 ABHD14A-ACY1 DPH3 RP11-613M10.9 RAB6C-AS1 SCAMP3 CEP43 ALDH1B1 FBXO34 NAXE TMEM14B CLOCK INTS15 PIK3R4 PGS1 MIPEPP3 PREB MAN2B2 TXNDC9 RGS9 AMDHD1 SUMF2 RP11-20I23.3 RP11-211G3.2
DRG2 PMS2P4 ABCC6P1 SELENOT ZNF713 CRCP TIMM10B ARCN1 GNA13 C15orf61 FDX1 FAF2 LAIR1 ZXDA PGA3 UNC50 ZNF737 CST9LP1 CTD-3092A11.1 C11orf58 GAPDHP61 AP000358.5 ERICH1 OR10G5P HIBCH
GS1-466O4.3 IGHV3-50 IGHVII-49-1 RP11-536C10.9 RP4-810F7.1 ELOCP35 CYP2S1 ELF2 RP11-583F24.7 AC106883.1 RP11-702M1.2 MTND4LP2 ADK H2ACP1 TAF12 MED29 ZNF343 SLC71A1 TMCO6 GARIN5A RP11-2P2.1 RBMY2NP ANKRA2 PIGBOS1 ZDHHC21
MTATP8P2 CTSO AC123900.2 RP11-1113L8.7 RNF139 FKBP1C CCDC25 EDEM2 C10orf55 CDA CRIPT MBIP DZANK1 HGSNAT RP11-599B13.6 LRPAP1 IPO5P1 SPATA20 MTBP MTND2P29 RP11-228O6.2 TPCN2 PTBP3 COQ8B TMBIM6
SLC66A3 PMS1 LACTB2 ZNF420 SMNDC1 HCCS RP4-576H24.4 STBD1 SH3RF2 ACBD3 RP11-118E9.1 RPL18AP17 AAMP SNHG33 KRTAP19-10P RP11-340I6.11 SNRPGP16 BP-2168N6.1 RP11-54J7.2 OR5P2 RP11-485O14.1 CNNM3 RP11-427G18.1 CDIP1 ABHD16A
RELCH PIGF PPP1CA PPIB CFAP68 MTND3P20 ANGEL1 RP11-497H16.7 GLYCTK CD300LF MESD RP11-74M13.6 MAIP1 AC027612.6 CTD-2127O16.2 LDLRAD3 IMP3 PDK3 BCKDHA SLC35D1 FABP12P1 RP11-758B24.1 NR1D2 LARP7P1 KDSR
MTND2P25 ANOS2P FCGR2C AC133104.2 RP11-557C9.3 RP11-796L2.1 SNRPFP3 RP11-13L2.1 AC009491.2 MTND1P7 RP11-665C14.1 AC004866.1 RBMY1KP RP11-105L10.1 RP11-548K12.11 TSPY17P AC000111.4 MTND1P1 RP1-169P22.2 RP11-148O7.2 TRIM60P5Y CFTRP1 CLUHP1 RP11-453D21.1 MRS2
